Organism: Homo sapiens
Source: Harmonizome dataset Pathway Commons Protein-Protein Interactions
Set type: interacting protein
Association: protein-protein associations from low-throughput or high-throughput protein-protein interaction data
Measurement: association by data aggregation

Genes (65):
- PPP1R15A (protein phosphatase 1 regulatory subunit 15A)
- BCL2L1 (BCL2 like 1)
- PSMA3 (proteasome 20S subunit alpha 3)
- PSMD2 (proteasome 26S subunit ubiquitin receptor, non-ATPase 2)
- HSF2 (heat shock transcription factor 2)
- PEG10 (paternally expressed 10)
- GRPEL1 (GrpE like 1, mitochondrial)
- SIAH1 (siah E3 ubiquitin protein ligase 1)
- CFTR (CF transmembrane conductance regulator)
- MET (MET proto-oncogene, receptor tyrosine kinase)
- OSGEP (O-sialoglycoprotein endopeptidase)
- NR3C1 (nuclear receptor subfamily 3 group C member 1)
- HSPA1B (heat shock protein family A (Hsp70) member 1B)
- NCOR2 (nuclear receptor corepressor 2)
- TRIM23 (tripartite motif containing 23)
- MLF2 (myeloid leukemia factor 2)
- CD44 (CD44 molecule (IN blood group))
- PANK4 (pantothenate kinase 4 (inactive))
- MAPT (microtubule associated protein tau)
- RAF1 (Raf-1 proto-oncogene, serine/threonine kinase)
- SEM1 (SEM1 26S proteasome subunit)
- EFL1 (elongation factor like GTPase 1)
- FOXD4L6 (forkhead box D4 like 6)
- AR (androgen receptor)
- BAG3 (BAG cochaperone 3)
- PARK7 (Parkinsonism associated deglycase)
- CBL (Cbl proto-oncogene)
- PDGFRB (platelet derived growth factor receptor beta)
- PSMD1 (proteasome 26S subunit, non-ATPase 1)
- ARRB1 (arrestin beta 1)
- BCL2 (BCL2 apoptosis regulator)
- RPRD1B (regulation of nuclear pre-mRNA domain containing 1B)
- NCOR1 (nuclear receptor corepressor 1)
- HDAC3 (histone deacetylase 3)
- SH3GL1 (SH3 domain containing GRB2 like 1, endophilin A2)
- ESR1 (estrogen receptor 1)
- NIF3L1 (NGG1 interacting factor 3 like 1)
- DNAJB6 (DnaJ heat shock protein family (Hsp40) member B6)
- XPO5 (exportin 5)
- HSPA4 (heat shock protein family A (Hsp70) member 4)
- ST13 (ST13 Hsp70 interacting protein)
- LRRK1 (leucine rich repeat kinase 1)
- RARA (retinoic acid receptor alpha)
- ABL1 (ABL proto-oncogene 1, non-receptor tyrosine kinase)
- DNAJB1 (DnaJ heat shock protein family (Hsp40) member B1)
- TOM1L1 (target of myb1 like 1 membrane trafficking protein)
- UBC (ubiquitin C)
- FUBP1 (far upstream element binding protein 1)
- STUB1 (STIP1 homology and U-box containing protein 1)
- HBEGF (heparin binding EGF like growth factor)
- HSPA8 (heat shock protein family A (Hsp70) member 8)
- ARPC4 (actin related protein 2/3 complex subunit 4)
- RPA3 (replication protein A3)
- RB1 (RB transcriptional corepressor 1)
- NRF1 (nuclear respiratory factor 1)
- ANP32A (acidic nuclear phosphoprotein 32 family member A)
- LTN1 (listerin E3 ubiquitin protein ligase 1)
- LRRK2 (leucine rich repeat kinase 2)
- VDR (vitamin D receptor)
- MLF1 (myeloid leukemia factor 1)
- RANGAP1 (Ran GTPase activating protein 1)
- PYGL (glycogen phosphorylase L)
- ACTR2 (actin related protein 2)
- DNAJB4 (DnaJ heat shock protein family (Hsp40) member B4)
- ANP32B (acidic nuclear phosphoprotein 32 family member B)

Gene list: BAG1
BCL2-associated athanogene. The oncogene BCL2 is a membrane protein that blocks a step in a pathway leading to apoptosis or programmed cell death. The protein encoded by this gene binds to BCL2 and is referred to as BCL2-associated athanogene. It enhances the anti-apoptotic effects of BCL2 and represents a link between growth factor receptors and anti-apoptotic mechanisms. Multiple protein isoforms are encoded by this mRNA through the use of a non-AUG (CUG) initiation codon, and three alternative downstream AUG initiation codons. A related pseudogene has been defined on chromosome X. [provided by RefSeq, Feb 2010] (NCBI Entrez Gene Database, 573)
Link: http://www.ncbi.nlm.nih.gov/gene/573
